# Fetal Development-L1-Satellite Cells

Organism: Homo sapiens
Source: Enrichr library Azimuth 2023
Set type: marker genes of a cell type
Resource: https://azimuth.hubmapconsortium.org/

Genes (9):
- CALCR (calcitonin receptor)
- CDH15 (cadherin 15)
- FGFR4 (fibroblast growth factor receptor 4)
- FLNC (filamin C)
- MATN2 (matrilin 2)
- MEGF10 (multiple EGF like domains 10)
- NEB (nebulin)
- OLFML2A (olfactomedin like 2A)
- PAX7 (paired box 7)
